Organism: Gallus gallus
Source: Gene Ontology annotations
Aspect: biological process
Evidence codes: IEA electronic annotation

Genes annotated directly (1):
- KIT (KIT proto-oncogene, receptor tyrosine kinase): involved in, IEA

Further genes annotated to more specific terms (225):
LOC396098, YLEC53, TRAF2, TLR4, A0A8V0YZ20, KMT2E, LOC121106949, PRF1, CHD7, LOC121106526, A0A8V0Z7M0, PTPRC, GRP, TREM2, ADAM17, CXCR5, PECAM1, DNASE1, ZBTB7B, PIK3R1, A0A8V1A3Y0, PDP2, TOP2B, LAT2, EDN2,
HYAL2, ATF2, ADGRG3, LOC121106480, BATF3, LOC776018, CUL4A, CHST4, JAG2, STK39, CD4, A0A8V0Z212, LOC121113333, ZAP70, SYK, IFNA3, IL15, LOC124416945, MYB, SH2D1A, NLRC3, SLA2, A0A8V0Z0Z1, BCL6, TBX21,
SLC18A2, PHB2, LOC768614, SEMA6D, STX11, C1QA, CD3E, A0A8V0YZA1, A0A8V0XN35, A0A8V0Y5L9, ADA, OVOA, A0A8V0YIF6, LOC121113327, YY2, RABL3, A0A8V0YIQ0, LOC121106473, A0A8V0YZP4, RNF8, ADAM9, GPHRB, IRF8, ZBTB46, EPHB2,
CD2, CD81, RAG1, TOX, ANXA1, CD3D, A0A8V0YZN7, A0A8V0XYT6, LOC121110775, CLNK, CD48, YLEC50, IL8L2, MTOR, GRB2, LOC121110778, KIAA1841, A0A8V0Y5K4, CD40LG, FYN, A0A8V0XE51, RAB7L1, IL12B, A0A8V0XA14, YLEC8,
ITK, ZFP36L2, GATA3, HSPD1, A0A8V0XY91, LOC107053306, NFKBIZ, A0A8V0X4K5, BLEC3, INFG, CD40, USP44, ZNF131, DCSTAMP, OVOB, SHH, DNASE1L3, LOC121113234, LOC107049158, BANK1, SLC39A6, SBNO2, ENTPD7, NR4A3, CD28,
FADD, NFIL3, LOC100857817, RBX1, YLEC62, RAG2, MSN, CDH17, LOC124417056, RHOH, EOMES, TPD52, CD276, EMP2, A0A8V0YTA4, A0A8V0X6W5, CD244, A0A8V0YZX2, BLEC1, CD38, RASGRP1, A0A8V0YZS7, JAK2, CTPS1, VAMP7,
DLL4, IFNW1, PRKCB, IL18, ENPP3, CLU, CD74, IFNKL1, FLT3, DOCK2, LCK, THEMIS, NHEJ1, YLEC46, PLXNA1, LOC101747821, LOC121113331, CRTAM, FOXP1, PDCD5, SH2D2A, GNAI1, A0A8V0X6J6, ASCL2, PCASP1,
SMC4, LOC100858177, A0A8V0X6W0, HDAC4, CD79B, RSAD2, A0A8V0XS33, FOXN1, CAMK4, A0A8V0X4T0, LOC107050724, WNK4, LOC107053324, ADAM10, A0A8V0ZRJ7, CATH2, RAB44, TNFSF8, PIK3CD, YLEC12, NBN, RELA, CATH1, STAT4, LOC121113232,
A0A8V0Z6S0, PRR7, A0A8V0X8L8, LEPR, NOC4L, IKZF1, CD8A, IKZF3, IRF4, STOML2, APP, LOC107049168, LFNG, A0A8V0XU73, SCRIB, PTPN6, YLEC44, A0A8V0YZX3, CHGA, A0A8V0Z0H2, GLI3, SH2D6, IL10, KMT2A, LMBR1L

GO term: leukocyte activation
A change in morphology and behavior of a leukocyte resulting from exposure to a specific antigen, mitogen, cytokine, cellular ligand, or soluble factor.
Identifier: GO:0045321
Synonyms: immune cell activation; leucocyte activation
Parent terms: is a cell activation; is a immune system process
Child terms with annotated genes: leukocyte activation involved in inflammatory response (6); plasmacytoid dendritic cell activation (1); myeloid leukocyte activation (43); leukocyte activation involved in immune response (55); lymphocyte activation (184)
